# regulated exocytosis

Organism: Caenorhabditis elegans
Source: Gene Ontology annotations
Aspect: biological process
Evidence codes: IBA biological aspect of ancestor; IMP mutant phenotype

A process of exocytosis in which soluble proteins and other substances are initially stored in secretory vesicles for later release. It is found mainly in cells that are specialized for secreting products such as hormones, neurotransmitters, or digestive enzymes rapidly on demand.

Genes annotated directly (2):
- rfip-2 (FIP-RBD domain-containing protein): involved in, IBA
- unc-104 (Kinesin-like protein unc-104): involved in, IMP PMID:1710172

Further genes annotated to more specific terms (35):
snt-6 cla-1 snap-29 cpx-1 C56C10.9 rbf-1 snpn-1 snt-1 DH11.5 rab-5 snt-2 snt-4 pkc-1 snt-3 rab-10 aex-4 rab-6.1 aex-6 unc-31 unc-10 unc-13 snb-1 syx-4 T27E4.1 ric-4
ric-7 ify-1 rab-11.1 sep-1 uncp-18 mat-1 dhhc-14 snt-5 mfsd-6 unc-18

Identifier: GO:0045055
Synonyms: regulated secretory pathway
Parent terms: is a exocytosis
Child terms with annotated genes: synaptic vesicle exocytosis (26); calcium-ion regulated exocytosis (17)
